GO term: mitotic spindle organization
Species: Candida tropicalis MYA-3404
Database: Gene Ontology annotations
Description: A process that is carried out at the cellular level which results in the assembly, arrangement of constituent parts, or disassembly of the microtubule spindle during a mitotic cell cycle.
Identifier: GO:0007052
Synonyms: mitotic spindle organisation; spindle organization and biogenesis during mitosis
Parent terms: is a spindle organization; is a microtubule cytoskeleton organization involved in mitosis
Aspect: biological process
Evidence codes: IEA electronic annotation

Genes annotated directly: acts upstream of or within, IEA (4):
- DBF2 (serine/threonine-protein kinase)
- KIP1 (Kip1p)
- KIP3 (tubulin-dependent ATPase)
- MTW1 (MIND complex subunit)
